Organism: Homo sapiens
Source: ChIP-Atlas target genes
Method: ChIP-seq peaks within 1 kb of the transcription start site, averaged over public experiments; at most 1,000 genes are listed

Genes ranked by mean peak score (1000):
DNAJC24 DCDC1 ALG10B POLR2C HNRNPA1L2 ALG10 STOML2 THOC5 PRPF18 MBTPS2 MRPL44 EXD2 YKT6 COMMD2 ZNF485 VMA12 POLDIP2 TRIP4 EXOC1 AQR TFIP11 C19orf53 FBXW8 MRPS31 FAM149B1
ECD KRR1 C10orf88 GDAP1 FRA10AC1 TTC4 TRIM16 TVP23B MTERF1 LAS1L RTF2 GTF2H2 UBE4A DNAJC25-GNG10 DNAJC25 SDHAF3 MAPKAP1 SF3B4 GTF2H2C_2 TMEM161B GTF2H2C ALKBH3 NSUN6 ARLN EDC3
B3GAT3 FBXW9 SHQ1 DCP1A ZNF740 CSAD SMU1 MRPL3 C1orf74 ZNF599 PSMD11 METTL17 MED23 CLASRP IDH3B TOR1B CTR9 MRPL16 MMUT CENPQ APPL2 PRPF3 SRBD1 GFM1 EDC4
NSUN5 HSPBP1 RRP15 ZNF26 ARPP19 ZNF846 ZNF721 PIGG RPF2 FBXO38 RARS1 USP30 EIF3G UBAC1 POLL DPCD ZNF530 PARS2 CCZ1B PRRG2 NOSIP NOC3L TBL3 DCUN1D5 PSMC4
ZNF550 GNL2 ZBTB43 MED10 NDUFB7 GALK2 COPS2 SEC13 ZNF235 SLC15A4 FCF1 AREL1 NUDT1 MRM2 POMP KDM4D CWC15 PRKAG1 GPS2 SLX9 FKBP1A TSSK6 NDUFA13 BOD1L1 MAGOH
EBNA1BP2 CFAP57 SNAP47 JMJD4 WDR48 SCN11A UTP6 TEFM RNF20 ZCCHC9 PPAN-P2RY11 PPAN ZNF221 YAE1 TPRG1L MCRS1 VTA1 NUP107 NMBR GRPEL2 C5orf34 FYRD1 PSMB7 ZNF16 KAT8
SPTY2D1 ZNF205 STK38L SLC71A2 SPSB3 TRMT10C RER1 PIK3R4 MORN1 FRS2 COPS7A PMPCB KCTD5 BABAM1 FBXL18 VPS45 AP1B1 USPL1 JRK HMGB1 CSTPP1 ZFPL1 SSR2 CDCA5 AP3S2
ZNF547 TRAPPC2B TIGD4 ARFIP1 SETDB1 SMIM20 SCO1 ADPRM HIKESHI LLPH INSIG2 SLF1 KIAA0825 YIPF2 TIMM29 MRPL28 GTF3C3 TOMM22 SRP19 FAM91A1 ZSCAN9 MIGA1 WRAP73 DMAP1 YIPF5
KCTD16 GEMIN8 DIAPH3 THUMPD3 TTF1 ZNF45 MFAP3 FAM114A2 UQCC1 TRAIP CCNC RPS26 NUP54 TMEM38A SMIM7 RUVBL1 EMC4 PRKCSH ODAD3 OPA1 ZNF266 RBM28 ZBED8L PSMD9 HPD
OVCA2 MRPS18A SLC71A3P TIPRL CTU1 EIF3H MARS1 ARHGAP9 PARL MRPS10 TACO1 SLC35E1 TAF13 ZKSCAN1 SDHD TMEM101 ZNF548 SIRT6 ANKRD24 WDR70 MTF1 PSMC1 DPM2 LZTFL1 WDR11
SLC39A3 INTS12 GSTCD AGGF1 NME1-NME2 NME1 ZNF513 ZBTB9 SPAG8 STAU1 DDX27 DDX47 SCNM1 MRPL33 LYSMD1 C18orf21 ZNF324B PCBP2 LRRC47 LDAH NUF2 CSTF3 ZNF805 EIF3CL EIF3C
DNAJC14 CSNK1G1 MTIF2 SNRPE BBS10 SF3B6 FAM228B MUL1 ZBTB26 TMEM208 SLC30A9 FBXL9P PPID SEC14L1 MTRF1 ITGB3BP INTS1 EFCAB7 TTLL1 OTUD7B WDR36 TMEM33 PRKAR1B NDUFS3 KBTBD4
BRF2 GTF2H3 EIF2B1 SART1 HUS1 OXNAD1 DPH3 AGK SRA1 ASB8 DDX19A RFC2 TBC1D22A DNAJB6 TMCO1 RAB18 KNSTRN EIF3M PSMG3 METTL9 SNRPB2 SKIC2 NELFE TNKS ARPC3
MRPS23 LSM5 TTC14 DRG2 DHX33 MRPL27 EME1 VPS25 SEC22B SLC24A1 INTS14 DNTTIP2 SSBP1 ZNF23 MRPL21 IGHMBP2 DDX46 SNRPD1 ABCF1 DDX18 CGGBP1 C3orf38 THAP6 MVB12A ZDHHC4
TSC2 NTHL1 CARS1 MRPS21 C8orf76 ZNF200 KIF22 NACA MTG1 DCTN3 SZT2 MED8 FBH1 ANKRD16 TAF1C TTC17 JOSD2 GATB TTC13 HIF1AN DBNL CCDC9 GOSR2 NR1H3 ACP2
ZNF830 CCT6B ZNF134 TUT1 TIGD1 EIF4E2 SMN2 SMN1 COG3 COX10 ZNF419 UBL7 RPL29 DNAAF8 ANKS3 GOLGA3 PDCD7 EIF3F DHX36 DCAF10 KLHL20 ZNF165 AAR2 METTL3 LARS1
PEX12 NCAPD2 MRPL51 CWC25 IPO4 PDCD11 ATP5MK CSTF2 UQCC6 SCRN3 RFXANK CIRSR BORCS8 SLC35A3 MRPL24 TOR1A SRP14 NMNAT1 LZIC RPS7 UBL5 PPIP5K2 GIN1 CDC37L1 PLD3
C19orf47 SMG8 UTP14A RHOT2 NAA20 ZNF410 TMEM128 PSMD6 KCTD2 ATP5PD IPPK RSL24D1 UTP23 SNRPC LOC100289561 GOLGA1 SF3B2 LTN1 SPATA33 RPS3 ZNF543 FBXO22 STYXL1 PDCD2 FANCD2
SEC61G NOL12 PEX3 MORN2 DHX57 ADAT2 MRPS18C HELQ SGTA RAD51AP1 FERRY3 APTX SUMO1 EBAG9 STRAP ZC3H13 PRPF4 CDC26 GEMIN6 ELP6 WDR25 WARS1 RFC4 KLHDC4 POLDIP3
MCAT RBM48 PEX1 SMIM26 CCDC71 ADPRS TIMM23 FANCI ING4 CCNT1 ZER1 MED18 TSR1 SGSM2 NUP155 ZNF17 STAMBP TSLIG2 PANK3 ZSCAN25 SELENOK TATDN1 NDUFB9 EPN1 PGBD4
EMC7 TOMM5 UBLCP1 ZNF251 MTOR UQCRQ GDF9 ZNF7 SLC33A1 RARS2 ORC3 TMUB2 ZSCAN21 KHDC4 UBA2 DPP9 ZDHHC7 STK36 RNF25 PSMA6 PPP1R11 PHOSPHO2 CFAP210 DAPK3 SECISBP2
SNIP1 MPHOSPH10 MCEE PSMB4 IQGAP3 RPL26L1 DHPS VIRMA FBXW2 C6orf89 CCDC15 EYA3 TWNK MRPL43 FAM8A1 RPL34 ZNF333 SF3A3 TRMU MITD1 GTF2A2 SLC39A13 TMEM184C PPIH ASB6
SRPRA DDX1 ADSL RSPH3 ZSCAN20 YIPF3 TTC1 POLR1C UBE2G2 TNFAIP1 IFT20 TUFM SH2B1 TSG101 COPS9 MPZL3 EIF2B2 PIBF1 DIS3 PAFAH1B2 ZNF226 RNMT MIMS1 LARP4 ERLEC1
ASB3 MTMR14 LYPLA2 METTL2A GTPBP4 SYNJ1 ZNF138 RAB5IF XAB2 ZNF529 ZNF202 USP19 HARS2 HARS1 ZNF343 PARG TIMM10B PMPCA MED6 ENTR1 ARFIP2 SLC35B4 MAK16 PIGM CDK5RAP1
LUC7L NOC2L EXOC2 UGGT1 PEX26 NGDN RBSN DPH7 SLC25A53 SLC35H1 PRSS27 TOGARAM1 KLHL28 TMEM230 NSMCE1 BIN3 CCDC28A TCOF1 TM2D1 RAB11A PGAP3 ERBB2 RALA PPIG RABGEF1
ECSIT SLIRP ALKBH1 SAR1B RPL38 RPE TIGD6 HMGXB3 HEMK1 SDHAF2 CPSF7 RAB5C PPIL1 DZIP3 CIP2A FDXACB1 CFAP68 RPS6 MIEF1 ARFGAP1 GNAI2 IMPACT CDC16 SEC11A NEDD1
C11orf65 PHAX SELENOH AFTPH ZNF133 TMEM234 EIF3I RMDN2 FLAD1 COX6A1 PCNP ORC4 MBD5 ERCC3 YJU2 RAB7A ACBD3 MRPL20 SLC60A2 METTL2B SLC25A46 RAB5A PSMC3IP EFHB ARHGEF7
MAPK7 B9D1 PGGT1B PIK3C3 SDAD1 ZNF684 PRPF38A ORC1 SRFBP1 SNRPB PICK1 NKAP MIB2 NUDCD3 ZNF284 RPP14 HTD2 CUTC COX15 TMEM222 OGFOD1 NUDT21 INTS4 ARIH2 ERI1
METTL6 EAF1 WDR55 PARPBP NUP37 SUPT16H SIKE1 MKRN3 SNF8 ATG16L1 TAF2 POLR2J3 GOLGB1 ZSCAN12 THEM4 ZC3HC1 WASHC3 MTMR9 PSMF1 MORC3 GLRX5 TIMMDC1 UQCC4 ZNF397 ZBTB17
PLRG1 IFT70A MANBAL BECN1 MSANTD4 CLNS1A NDUFS7 NDUFB5 MRPL47 NOL10 MFN1 KAT5 ABHD17A TRIM4 NAT14 ELMOD2 SFSWAP ZNF596 MAGEF1 NUB1 FUBP3 IPO7 TMED10 PALB2 DCTN5
UNC50 COA5 NR1H2 POLR2M KNOP1 ZNF121 ATAD3B TPM3 EXOSC3 SLC30A6 RPL30 LRRFIP2 SERP1 EIF2A DPH2 DIABLO WDR24 USF1 MDM4 RPS13 ZNF776 TMA7 KIN CCDC51 ATP5F1C
USE1 ULK4 SEC31A TDG STX4 PLPBP MRPS33 LCMT2 MAPDA SMIM12 PHRF1 TUBGCP6 VPS4B ANAPC15 SLC52A2 FBXL6 ZNF268 IFNGR1 TOMM70 PSMD12 LNP1 RPL18A DHX8 CDC50A TRMT44
ACOX3 PIGC PSMD14 TRDMT1 BRIX1 ANXA4 AAK1 SRSF5 DPY19L3 EXO1 TAF1A REXO5 GOSR1 ERI2 ATXN2 ZNF195 NSA2 GFM2 FARSA SERINC4 HYPK MTX2 RPS20 ERCC6L2 TSNAX
SLC25A44 NECAP2 INIP MARK3 ATG5 ARID3B RRS1 CCAR2 ZNF3 LOC390877 GTF2F1 CHERP HSBP1 FEM1A RPS6KC1 RPS3A GPATCH8 INVS ERP44 HAUS6 TRIM16L NXT2 PPP4C MDN1 RPS5
PFDN2 NIT1 RIOK1 MLLT1 CAGE1 ZNF84 INPP5K TEDC1 COA1 PRKAB1 TRMT6 MCM8 ZNF528 RPF1 TPRKB NUP153 POLR2K GNAI3 ARL14EP BMS1 ADAT1 WDR37 TNRC6A GEMIN7 SNX29
ZNF233 TMA16 DDOST ZSWIM3 ACOT8 ZNF654 ZNF561 NDUFB3 HYCC2 FAM32A ZNF623 TRIM35 PTK2B HIGD2B BBS4 EIF2S1 ATP6V1D RBM34 ZNF850 UTP3 U2SURP RPL27 ZNF263 CDKL3 TASP1
RPS19 ELAC2 ENDOV SURF6 FAM156A NOL7 TMBIM6 TMED7-TICAM2 TMED7 EIF4EBP2 CCT2 FAM120B NFKBIL1 MALSU1 ATP6V1G2 PEX16 CRTC2 ZNF461 VPS53 POLR1B TPX2 COX7A2 THAP5 NRAS GTF2H4
DNAJB9 TRMT10A MTTP TAF12 HPS5 GTF2H1 ZNF557 ZNF180 COX8A ZNF396 ZNF512 OSBPL11 HIBCH CNOT10 FBXW11 RMND1 HCCS DCPH1 STX16 UBA52 RPL37 C15orf40 WBP11 C12orf60 TFB2M
CNST NUP35 IFT70B KATNA1 DDX56 URM1 AGO3 PDSS1 MED7 ANKRD42 ELOF1 SENP1 PFKM MBD1 ERGIC3 SERINC1 PKIB ZNF230 NCSTN COPA RPL6 MINDY3 THADA CWC22 PIK3CA
CCDC174 ISY1-RAB43 ISY1 TBPL1 POLRMT KLHL18 KIF9 MAP4K1 EIF3K ADO DR1 ZNF79 MTPN LUZP6 KRIT1 ANKIB1 UBXN6 RRN3 PPME1 C2CD3 HNRNPC ZNF778 TOP3B PEMT UTP11

Factor: GABPB1 (GA binding protein transcription factor subunit beta 1)
